Relations of Homo sapiens FMO4 in curated interaction databases, through Pathway Commons

FMO4 interacts with FMO1 (BioGRID) [PMID 33961781]; RHBDD2 (IntAct/BioGRID) [PMID 32296183].